Organism: Homo sapiens
Source: ChEA3 tissue library, innate immunity
Content: genes co-expressed with the factor in samples of this tissue

Co-expressed genes (300):
ARHGAP4, SLC2A8, CIROZ, CFAP410, ZNF428, EVA1B, TP53I13, CENPB, ABHD17A, NOP53, HOMER3, SLC66A2, STUB1, ARL6IP4, PRSS36, ZNF768, RNASET2, ENKD1, MBD3, TCF25, ANAPC2, VEGFB, DUSP23, AMDHD2, RABL6,
ABCD4, RAB32, CEMP1, RGL2, MRPL41, FAAP20, RENBP, PWWP2B, RCN3, MIB2, MZT2B, RGS10, FKBP8, ZNF358, PIGQ, IER5L, BIN1, SH3GLB2, CUEDC1, PTDSS2, TPGS1, EPN1, RNPEPL1, TPRG1L, STK11IP,
CLTB, CLEC3B, IGSF22, CHST13, DPP7, RNF166, NPEPL1, TMEM259, GUK1, ABTB1, CST3, HDAC10, PKN1, ZFPM1, GPX1, WBP1, TSPAN4, ASPSCR1, RFNG, REEP4, BAD, KIAA2013, PGAP3, SGSM3, AP2S1,
ARF5, WASH6P, CTD-2192J16.22, TRAPPC1, CYBA, ZNF205, SCAMP4, TMEM37, NME3, NELFB, PTOV1, SSBP4, SURF1, DGCR6L, TAFAZZIN, DGAT1, CORO7, SH3TC1, CHID1, NFKBIL1, NOXA1, TMEM175, DNAJC4, ZFYVE19, CNPY3,
LRRC45, BAX, EMC10, MSRB2, LYL1, TMEM129, PPP6R2, C1QA, IGFLR1, PIN1, TMUB1, RASA4B, VAMP8, CLEC11A, TMEM265, ALDH16A1, MAP2K2, KLF16, NUDT14, LTC4S, ARRDC2, ZNF524, GPAA1, FO538757.1, LAMTOR4,
SORBS3, GAS6, SAT2, FCGRT, LMF1, IFT27, RBM42, KLHL22, BCL7C, WASH3P, TNFSF12-TNFSF13, GLI4, TMEM203, B3GAT3, MAD1L1, EXD3, ERGIC3, DYRK1B, GABARAP, NENF, SLC2A4RG, STK32C, TMEM86A, FBXL15, C8orf58,
C11orf68, DBP, PAXX, MAPK3, PRADC1, FLYWCH2, C16orf86, LYPLA2, BBLN, WIPI2, SHARPIN, SERPINB6, BRI3, INO80E, BTBD2, AURKAIP1, PPP4C, CLTA, ABHD12, NDUFV1, RALY, IDUA, EME2, PHETA1, EEF1D,
RNASE1, NPC2, LZTS2, VKORC1, ENTR1, POLR2L, CCDC85B, STK11, FAM3A, STARD3, TUSC2, FAM50A, FNDC10, DDAH2, IFFO1, GIPC1, CDC34, FASTK, CTSF, E4F1, HDAC11, ADAT3, CMTM3, TBC1D22A, NISCH,
S100A4, PARL, SIRT2, PGLS, LMF2, GADD45GIP1, SAP25, CTDNEP1, DTX1, CPTP, HRAS, ZFAND2B, SSNA1, HPS1, RPSAP22, GNPTG, P2RY11, BLVRB, RHOT2, DDRGK1, SCAND1, TMEM219, ARFGAP1, UPK3BL1, XAB2,
SART1, RPUSD1, PICK1, OGFOD3, MCRIP1, AGPAT2, ANTKMT, TFPT, NUDT1, GNB2, CCDC61, DEF6, ZGLP1, DUS1L, UBXN11, RPS4Y1, ARL2, SIGIRR, PLA2G15, BRMS1, RABEP2, GMFG, RASL10A, AP003419.11, CCDC106,
WASH2P, NDUFB11, MRPL23, RP13-512J5.1, CNRIP1, MAN1B1, EDF1, TWF2, ZNF579, IFI27L2, ZNF703, C8orf82, AC104534.3, UBAC1, SH2B1, CTDSP1, RP3-336K20__B.2, CISD3, EIF3G, CTBP1, NICOL1, ZNF580, MCRIP2, CFD, TMEM250,
HEXD, RASA4, TRAPPC6A, NDUFA11, EXOC3, COX4I1, A1BG, DRC10, AP000347.4, REX1BD, NHLRC4, EIF4EBP3, LMAN2, PGP, DOK1, LAGE3, EEPD1, ABI3, PPP1R37, SIPA1, EML3, COMMD4, PROC, ERP29, VPS18

Transcription factor: MXD4 (MAX dimerization protein 4)
